Organism: Sus scrofa
Source: Gene Ontology annotations
Aspect: biological process
Evidence codes: IBA biological aspect of ancestor; IEA electronic annotation

Genes annotated directly (2):
- FTSJ1 (FtsJ RNA 2'-O-methyltransferase 1): involved in, IBA; IEA
- P4HTM (prolyl 4-hydroxylase, transmembrane): involved in, IEA

GO term: wobble position ribose methylation
The process in which the ribose base of the nucleotide at position 34 in the anticodon of a tRNA is post-transcriptionally methylated at the 2'O position.
Identifier: GO:0002130
Parent terms: is a tRNA nucleoside ribose methylation
